microRNA set: negative regulation of TORC1 signaling (GO:1904262)
Species: Rattus norvegicus
Database: miEAA, GO Annotations indirect mature

microRNAs (1):
- rno-miR-145-5p
